# hereditary spastic paraplegia

Organism: Homo sapiens
Source: GenCC gene-disease validity submissions

Genes (17):
- ABCD1 (ATP binding cassette subfamily D member 1): strong (x-linked, Genomics England PanelApp)
- ALDH18A1 (aldehyde dehydrogenase 18 family member A1): strong (semidominant, PanelApp Australia) PMID:26026163 PMID:29915212
- AP5Z1 (adaptor related protein complex 5 subunit zeta 1): definitive (autosomal recessive, ClinGen) PMID:20613862 PMID:24833714
- ARL6IP1 (ARL6 interacting reticulophagy regulator 1): definitive (autosomal recessive, ClinGen) PMID:2847135 PMID:24482476
- ATP2B4 (ATPase plasma membrane Ca2+ transporting 4): moderate (autosomal dominant, PanelApp Australia) PMID:25119969 PMID:25798335
- CPT1C (carnitine palmitoyltransferase 1C): limited (autosomal dominant, ClinGen) PMID:23973755 PMID:25751282
- CYP2U1 (cytochrome P450 family 2 subfamily U member 1): definitive (autosomal recessive, ClinGen) PMID:23176821 PMID:24337409
- DDHD1 (DDHD domain containing 1): definitive (autosomal recessive, ClinGen) PMID:23176821 PMID:28818478
- DNM2 (dynamin 2): limited (autosomal dominant, Ambry Genetics)
- IFRD1 (interferon related developmental regulator 1): limited (autosomal dominant, PanelApp Australia) PMID:29362493
- REEP2 (receptor accessory protein 2): limited (autosomal recessive, Ambry Genetics)
- RINT1 (RAD50 interactor 1): strong (autosomal recessive, PanelApp Australia) PMID:31204009 PMID:37463447
- SPTAN1 (spectrin alpha, non-erythrocytic 1): limited (autosomal recessive, PanelApp Australia) PMID:20493457 PMID:22258530
- SREBF2 (sterol regulatory element binding transcription factor 2): limited (autosomal recessive, Ambry Genetics)
- UCHL1 (ubiquitin C-terminal hydrolase L1): definitive (autosomal dominant, ClinGen) PMID:11555633 PMID:16923396; moderate (autosomal recessive, ClinGen) PMID:3340629 PMID:11555633
- USP8 (ubiquitin specific peptidase 8): limited (autosomal recessive, Ambry Genetics); moderate (autosomal recessive, PanelApp Australia) PMID:24482476 PMID:25485838
- ZFR (zinc finger RNA binding protein): limited (autosomal recessive, Ambry Genetics)

Identifier: MONDO:0019064
